Phenotype: decreased protein level in spliceosomal complex
Species: Schizosaccharomyces pombe
Database: PomBase single-locus phenotype annotations
Description: A cell phenotype observed in the vegetative growth phase of the life cycle in which the amount of a protein measured in any spliceosomal complex is lower than normal.
Identifier: FYPO:0006328
Synonyms: decreased protein level in spliceosomal complex during vegetative growth; decreased spliceosomal complex protein level during vegetative growth; reduced protein level in spliceosomal complex
Parent terms: is a abnormal subcellular component during vegetative growth; is a decreased protein level during vegetative growth; is a abnormal protein complex composition

Genes whose perturbation gives this phenotype (1):
- sde2 (splicing regulator Sde2): sde2delta (deletion, Co-immunoprecipitation experiment) PMID:28947618
